r-smad binding
Homo sapiens, Harmonizome dataset GO Molecular Function Annotations

Interacting selectively and non-covalently with a receptor-regulated SMAD signaling protein. (Gene Ontology, GO_0070412)

Link: http://amigo.geneontology.org/amigo/term/GO:0070412
Set type: molecular function
Association: gene-molecular function associations from curated gene annotations
Measurement: association by literature curation

Genes (22):
RANBP3, TRIM33, PARP1, MYOCD, SMAD2, SMAD4, SMURF1, MEN1, SMAD6, PMEPA1, AXIN1, RGCC, JUN, ZEB2, PPM1A, PAX6, FOXH1, ANKRD1, CTNNB1, LDLRAD4, FOS, SMAD3
